Organism: Homo sapiens
Source: DisGeNET, all sources
Class: Neoplastic Process

Score 0.3 or more (24):
- AREG (amphiregulin)
- BCL2 (BCL2 apoptosis regulator)
- BCL2L1 (BCL2 like 1)
- CEBPA (CCAAT enhancer binding protein alpha)
- CSF3 (colony stimulating factor 3)
- DPYD (dihydropyrimidine dehydrogenase)
- EGFR (epidermal growth factor receptor)
- FAT1 (FAT atypical cadherin 1)
- GPX1 (glutathione peroxidase 1)
- GRP (gastrin releasing peptide)
- MAL (mal, T cell differentiation protein (MAL blood group))
- MAPK1 (mitogen-activated protein kinase 1)
- MAPK3 (mitogen-activated protein kinase 3)
- RAD51 (RAD51 recombinase)
- RARB (retinoic acid receptor beta)
- STAT6 (signal transducer and activator of transcription 6)
- TGFA (transforming growth factor alpha)
- TYMS (thymidylate synthetase)
- UROD (uroporphyrinogen decarboxylase)
- VEGFA (vascular endothelial growth factor A)
- XRCC3 (X-ray repair cross complementing 3)
- BAP1 (BRCA1 associated deubiquitinase 1)
- APOBEC3B (apolipoprotein B mRNA editing enzyme catalytic subunit 3B)
- PRAME (PRAME nuclear receptor transcriptional regulator)

Disease: Head Neoplasms
UMLS: C0018675
